Relations of Homo sapiens RHOT1 in curated interaction databases, through Pathway Commons

RHOT1 interacts with AKAP1 (BioGRID) [PMID 34079125]; AMFR (BioGRID) [PMID 21343306]; ANLN (BioGRID) [PMID 31586073]; APEX1 (BioGRID) [PMID 28986522]; APOOL (BioGRID) [PMID 27499296]; ASB14 (BioGRID) [PMID 33961781]; ATP2A3 (BioGRID) [PMID 33961781]; BSG (BioGRID) [PMID 34709727]; CCNF (BioGRID) [PMID 36114006]; CDK20 (BioGRID) [PMID 28534518]; CFTR (BioGRID) [PMID 17110338]; COQ9 (BioGRID) [PMID 27499296]; DDRGK1 (BioGRID) [PMID 32807901]; DISC1 (IntAct) [PMID 32637409]; DNAH12 (BioGRID) [PMID 33961781]; E2F3 (IntAct) [PMID 22157815]; ERLIN2 (IntAct/BioGRID) [PMID 21343306]; FFAR1 (BioGRID) [PMID 33961781]; FTL (BioGRID) [PMID 33961781]; FURIN (BioGRID) [PMID 34709727]; GPR182 (BioGRID) [PMID 33961781]; GZMH (BioGRID) [PMID 33961781]; HSCB (IntAct/BioGRID) [PMID 28380382]; ILK (IntAct/BioGRID) [PMID 23455922]; IPO5 (BioGRID) [PMID 33961781, 35271311].
RHOT1 interacts with IRAK1 (IntAct/BioGRID) [PMID 21903422, 32707033]; ISLR (BioGRID) [PMID 33961781]; KIF5C (IntAct) [PMID 19135897]; KLK5 (BioGRID) [PMID 33961781]; LRRK2 (IntAct) [PMID 31046837]; MAP2K2 (BioGRID) [PMID 33961781]; MAPT (BioGRID) [PMID 36634849]; MGARP (BioGRID) [PMID 19528298, 33961781]; MTCH2 (BioGRID) [PMID 32877691]; NRP1 (BioGRID) [PMID 34709727]; NTRK1 (BioGRID) [PMID 25921289]; NUBP2 (BioGRID) [PMID 33961781]; NXF1 (BioGRID) [PMID 22658674]; PCSK9 (BioGRID) [PMID 23085658]; PEX19 (IntAct/BioGRID) [PMID 26186194, 28514442, 33961781]; PHB1 (BioGRID) [PMID 27025967]; PINK1 (IntAct/BioGRID) [PMID 22078885, 22396657]; PIPSL (BioGRID) [PMID 33961781]; PLEKHA4 (BioGRID) [PMID 31091453]; PPTC7 (BioGRID) [PMID 33961781]; PRKN (IntAct/BioGRID) [PMID 22078885, 22396657, 23060438, 23503661, 24647965, 25969509 and 10 more]; PTPN18 (BioGRID) [PMID 27432908]; RHOT2 (IntAct/BioGRID) [PMID 28514442, 32877691, 33961781]; RPS27A (DIP) [PMID 24896179]; SOX2 (BioGRID) [PMID 34732716].
RHOT1 interacts with SP7 (IntAct/BioGRID) [PMID 35140242]; SPRTN (BioGRID) [PMID 33567341]; TMPRSS11B (BioGRID) [PMID 34709727]; TMPRSS4 (BioGRID) [PMID 34709727]; TRAK1 (IntAct/BioGRID) [PMID 16630562, 19135897, 24995978, 33961781]; TRAK2 (IntAct/BioGRID) [PMID 26186194, 28514442, 33961781]; TRDN (BioGRID) [PMID 33961781]; TRIM28 (BioGRID) [PMID 29955894]; TRIM66 (BioGRID) [PMID 31753913]; TRIM67 (BioGRID) [PMID 36215168]; UBA52 (DIP) [PMID 24896179]; UBB (DIP) [PMID 24896179]; UBC (IntAct/DIP) [PMID 24896179].
RHOT1 is in a complex with DISC1 (CORUM) [PMID 24092329].